Organism: Drosophila melanogaster
Source: FlyBase gene groups

Members (13):
Eip63E, Cdk7, CG6800, Pitslre, Cdk8, Cdk9, CG7236, Cdk5, Cdc2rk, Cdk2, Cdk12, Cdk1, Cdk4

Gene group: Cyclin dependent kinases (CDK)
Identifier: FBgg0000239
Parent terms: subgroup of Cmgc kinases (CMGC)
